Relations of Homo sapiens PARP1 in curated interaction databases, through Pathway Commons (part 1 of 2)

PARP1 interacts with AAR2 (BioGRID) [PMID 28515276]; AASS (BioGRID) [PMID 35013556]; AATF (BioGRID) [PMID 31363146, 34079125]; ABL1 (BioGRID) [PMID 24140708]; ABLIM1 (BioGRID) [PMID 35013556]; ABRAXAS1 (BioGRID) [PMID 25252691]; ACAD10 (BioGRID) [PMID 35013556]; ACADVL (BioGRID) [PMID 35013556]; ACE2 (BioGRID) [PMID 36057605]; ACOT9 (BioGRID) [PMID 34079125]; ACTB (BioGRID) [PMID 35831314]; ACTL6A (BioGRID) [PMID 35271311]; ACTN1 (BioGRID) [PMID 35013556]; ACTR2 (BioGRID) [PMID 35013556]; ACTR3 (BioGRID) [PMID 35013556]; ADAR (BioGRID) [PMID 32433965]; AFF4 (BioGRID) [PMID 34079125]; AGR2 (BioGRID) [PMID 30575818, 35013556]; AGRN (BioGRID) [PMID 29872149]; AGTR2 (BioGRID) [PMID 19344625]; AHR (BioGRID) [PMID 35013556]; AIMP2 (BioGRID) [PMID 28383562, 35013556]; AIRE (BioGRID) [PMID 20085707]; AKR1C2 (BioGRID) [PMID 35013556]; ALAD (BioGRID) [PMID 35831314].
PARP1 interacts with ALDH16A1 (BioGRID) [PMID 31536960]; ALDH7A1 (BioGRID) [PMID 35013556]; ANAPC7 (BioGRID) [PMID 35271311]; ANLN (BioGRID) [PMID 34079125, 35013556]; ANP32B (BioGRID) [PMID 35271311]; ANP32E (IntAct/BioGRID) [PMID 24463511, 34079125, 35013556]; ANXA11 (BioGRID) [PMID 35013556]; ANXA4 (BioGRID) [PMID 35013556]; AP2A1 (BioGRID) [PMID 35013556]; AP2A2 (BioGRID) [PMID 35013556]; AP3D1 (BioGRID) [PMID 35013556]; AP3M1 (BioGRID) [PMID 34079125]; APLF (IntAct/DIP/BioGRID) [PMID 17396150, 18172500, 20098424, 26186194, 27067600, 28514442 and 1 more]; APOBEC3C (BioGRID) [PMID 35271311]; APTX (IntAct/BioGRID/HPRD) [PMID 15044383, 15555565, 35271311]; AQR (BioGRID) [PMID 35013556]; AR (BioGRID/HPRD) [PMID 15640154, 35785414]; ARAF (BioGRID) [PMID 29777862]; ARFGAP1 (BioGRID) [PMID 35013556]; ARHGAP24 (BioGRID) [PMID 36168627]; ARHGAP5 (BioGRID) [PMID 34079125]; ARHGEF19 (BIND) [PMID 15808511]; ARID3A (BioGRID) [PMID 34079125]; ARID3B (BioGRID) [PMID 34079125]; ARID4B (BioGRID) [PMID 34079125, 35271311].
PARP1 interacts with ARL1 (BioGRID) [PMID 34079125]; ARL6IP4 (BioGRID) [PMID 35013556]; ARMC10 (BioGRID) [PMID 35013556]; ARMC5 (BioGRID) [PMID 35687106]; ARPC1B (BioGRID) [PMID 36380368]; ASAP2 (BioGRID) [PMID 35013556]; ASH2L (BioGRID) [PMID 31076518]; ASRGL1 (BioGRID) [PMID 35013556]; ASXL2 (BioGRID) [PMID 36180891]; ATAD2 (BioGRID) [PMID 34079125, 35013556]; ATAD5 (BioGRID) [PMID 34079125]; ATF1 (BioGRID) [PMID 35013556]; ATF2 (BIND) [PMID 15546613]; ATF3 (BioGRID) [PMID 35271311]; ATG16L1 (BioGRID) [PMID 35013556]; ATG9A (BioGRID) [PMID 35013556]; ATM (BioGRID) [PMID 17428792]; ATP13A1 (BioGRID) [PMID 35013556]; ATP1B1 (BIND) [PMID 15808511]; ATP2A2 (BioGRID) [PMID 34079125]; ATP5F1A (BioGRID) [PMID 24140708]; ATP5PB (BioGRID) [PMID 35013556]; ATP6V1H (BioGRID) [PMID 35013556]; ATXN3 (BioGRID) [PMID 30455355]; AURKB (BioGRID) [PMID 34079125].
PARP1 interacts with BAG1 (BioGRID) [PMID 34428256]; BAG3 (BioGRID) [PMID 23824909, 35066290]; BANF1 (BioGRID) [PMID 19759913, 35271311]; BANP (BioGRID) [PMID 22074660]; BAP1 (BioGRID) [PMID 35446349, 35637285]; BARD1 (BioGRID) [PMID 25252691]; BAZ1A (BioGRID) [PMID 34079125, 35271311]; BAZ1B (BioGRID) [PMID 35271311]; BBX (BioGRID) [PMID 34079125]; BCL11A (BioGRID) [PMID 34079125]; BCL2 (BioGRID/HPRD) [PMID 11790116]; BCL7C (BioGRID) [PMID 35271311]; BCORL1 (BioGRID) [PMID 34079125]; BEND3 (BioGRID) [PMID 34079125]; BGLAP (BIND) [PMID 15808511]; BGLT3 (BioGRID) [PMID 32347575]; BICRA (BioGRID) [PMID 34079125]; BIN1 (IntAct) [PMID 31413325]; BIRC3 (BioGRID) [PMID 30948266]; BLID (IntAct/BioGRID) [PMID 25640309]; BLK (IntAct/BioGRID) [PMID 31980649]; BLM (BioGRID) [PMID 24239288, 34079125]; BMI1 (IntAct/BioGRID) [PMID 20668194, 34316702]; BMS1 (BioGRID) [PMID 34079125]; BPTF (BioGRID) [PMID 35271311].
PARP1 interacts with BRAF (BioGRID) [PMID 27684187]; BRAT1 (BioGRID) [PMID 35013556]; BRCA1 (BioGRID) [PMID 25252691, 26831064, 34079125]; BRD2 (BioGRID) [PMID 34079125]; BRD3 (BioGRID) [PMID 34079125, 35013556]; BRD4 (BioGRID) [PMID 31239290, 32416067, 35987950]; BRD7 (DIP/BioGRID) [PMID 20130577, 30940648]; BRD8 (IntAct) [PMID 24463511]; BRF1 (BioGRID) [PMID 30413534]; BRINP2 (BIND) [PMID 15808511]; BRIX1 (BioGRID) [PMID 34079125]; BTAF1 (BioGRID) [PMID 34079125]; BTF3 (BioGRID) [PMID 33644029]; BTRC (BioGRID) [PMID 36199071]; BUB1B (BioGRID) [PMID 16449973, 35013556]; BUB3 (BioGRID/HPRD) [PMID 12011073, 35013556]; BYSL (BioGRID) [PMID 35013556]; C11orf58 (BioGRID) [PMID 35013556]; C1orf35 (BIND) [PMID 15808511]; C9orf43 (IntAct/BioGRID) [PMID 30021884]; C9orf78 (BioGRID) [PMID 34079125]; CACYBP (BioGRID) [PMID 35013556]; CALD1 (BioGRID) [PMID 35013556]; CALR (BioGRID) [PMID 35831314]; CAND1 (IntAct/BioGRID) [PMID 21145461].
PARP1 interacts with CANX (BioGRID) [PMID 35013556]; CAPN2 (BioGRID) [PMID 35013556]; CAPZA1 (BioGRID) [PMID 35013556]; CAPZA2 (BioGRID) [PMID 35013556]; CAPZB (BioGRID) [PMID 35271311]; CARM1 (BioGRID) [PMID 18280497]; CASP1 (BioGRID/HPRD) [PMID 7642516]; CASP3 (BIND/IntAct/DIP/BioGRID) [PMID 7596430, 8642305, 9875225, 15186778, 17167422, 18723680 and 4 more]; CASP7 (BIND/BioGRID) [PMID 9875225, 15580265, 18723680, 22451931]; CASP8 (BioGRID) [PMID 19549685]; CASZ1 (BioGRID) [PMID 34079125]; CBX1 (BioGRID/HPRD) [PMID 17158748, 34079125, 35013556, 35271311]; CBX2 (IntAct/BioGRID) [PMID 21282530, 34079125]; CBX3 (BioGRID) [PMID 34079125, 35271311]; CBX4 (BioGRID) [PMID 21282530]; CBX5 (BioGRID/HPRD) [PMID 17158748, 34079125, 35271311]; CBX8 (BioGRID) [PMID 34079125, 35271311]; CCAR2 (BioGRID) [PMID 35013556]; CCDC8 (BioGRID) [PMID 24711643]; CCNA2 (BioGRID) [PMID 35831314]; CCNB1 (BioGRID) [PMID 35831314]; CCNF (BioGRID) [PMID 33729478, 36114006]; CD274 (BioGRID) [PMID 32941674]; CD81 (IntAct) [PMID 26212323]; CD86 (IntAct/BioGRID) [PMID 21988832].
PARP1 interacts with CDC20 (BIND) [PMID 15808511]; CDC34 (BioGRID) [PMID 29564676]; CDC37 (BioGRID) [PMID 35013556]; CDC5L (IntAct/BioGRID) [PMID 20467437]; CDC73 (BioGRID) [PMID 34079125]; CDCA2 (BioGRID) [PMID 34079125]; CDCA8 (BioGRID) [PMID 34079125]; CDK1 (BioGRID) [PMID 35831314]; CDK11A (BioGRID) [PMID 34079125]; CDK2 (BioGRID) [PMID 21319273, 35831314]; CDK5RAP2 (BioGRID) [PMID 29162697]; CDK8 (BioGRID) [PMID 15808511, 16204234]; CDK9 (BioGRID) [PMID 26209609]; CDKN1A (BioGRID/HPRD) [PMID 12930846, 20302655, 20303835]; CDKN2AIP (BioGRID) [PMID 35013556]; CDYL (BioGRID) [PMID 34079125]; CEBPA (IntAct/BioGRID/HPRD) [PMID 16490787]; CEBPZ (BioGRID) [PMID 34079125]; CECR2 (BioGRID) [PMID 35271311]; CENPA (BioGRID/HPRD) [PMID 12011073]; CENPB (BioGRID/HPRD) [PMID 12011073]; CENPC (BioGRID) [PMID 34079125]; CENPV (BioGRID) [PMID 35013556]; CEP170 (BioGRID) [PMID 35013556]; CERT1 (BioGRID) [PMID 35013556].
PARP1 interacts with CETN1 (BioGRID) [PMID 24140708]; CETN2 (BioGRID) [PMID 24140708, 35271311]; CFTR (IntAct) [PMID 31324722, 36012204]; CGNL1 (BioGRID) [PMID 35013556]; CHAF1A (DIP) [PMID 20080577]; CHAF1B (DIP) [PMID 20080577]; CHD1 (BioGRID) [PMID 34079125]; CHD1L (IntAct/DIP/BioGRID) [PMID 19661379, 19666485, 22146311, 23926104, 28514442, 33053171 and 2 more]; CHD3 (BioGRID) [PMID 28977666]; CHD4 (BioGRID) [PMID 26546801, 26565020, 28977666, 35013556, 35271311]; CHD6 (BioGRID) [PMID 34079125]; CHD7 (IntAct/DIP/BioGRID) [PMID 20130577, 34079125, 35271311]; CHEK1 (BioGRID) [PMID 35271311]; CHERP (BioGRID) [PMID 34079125, 35013556]; CHFR (IntAct/DIP/BioGRID) [PMID 18172500, 19182791, 22337872, 23268447, 26356822, 31616951 and 1 more]; CHMP4C (BioGRID) [PMID 31586073]; CHRAC1 (BioGRID) [PMID 35271311]; CHTOP (BioGRID) [PMID 35013556]; CIC (BioGRID) [PMID 29844126]; CIP2A (BioGRID) [PMID 35013556]; CIZ1 (BioGRID) [PMID 34079125, 35013556]; CKAP4 (BioGRID) [PMID 35271311]; CLIC4 (BioGRID) [PMID 35013556]; CLN6 (BioGRID) [PMID 35013556]; CLPB (BioGRID) [PMID 35271311].
PARP1 interacts with CLSPN (BioGRID) [PMID 34079125]; CMTR1 (BioGRID) [PMID 30320910, 34079125]; CNN3 (BioGRID) [PMID 35013556]; COIL (BioGRID) [PMID 35013556]; COP1 (BIND) [PMID 15808511]; COPS5 (IntAct/BioGRID) [PMID 21145461]; CORO1B (BioGRID) [PMID 35013556, 35271311]; CORO1C (BioGRID) [PMID 31536960, 35013556, 35271311]; COX5B (BioGRID) [PMID 35013556]; CPSF2 (BioGRID) [PMID 35013556]; CPSF6 (BioGRID) [PMID 35013556]; CPT2 (BioGRID) [PMID 35013556]; CREBBP (BioGRID) [PMID 16204234, 25306110, 34555594, 35831314]; CSE1L (BioGRID) [PMID 35013556]; CSNK1A1 (BioGRID) [PMID 35013556]; CSNK2A2 (BioGRID) [PMID 35271311]; CSRP1 (BIND) [PMID 15808511]; CSRP2 (BioGRID) [PMID 35013556]; CTCF (BioGRID/HPRD) [PMID 14759373, 19450526, 20038529, 35013556, 35271311, 35831314]; CTDSPL2 (BioGRID) [PMID 26674342]; CTNNA1 (BioGRID) [PMID 35013556]; CTNNB1 (BioGRID) [PMID 16230076, 27684187, 35013556, 35831314]; CTR9 (BioGRID) [PMID 34079125, 35013556]; CTSB (BioGRID) [PMID 11536009]; CTSG (BioGRID/HPRD) [PMID 11536009].
PARP1 interacts with CTSL (BioGRID) [PMID 34709727]; CTTN (BioGRID) [PMID 35271311]; CUL1 (BioGRID) [PMID 34237211]; CUL2 (BioGRID) [PMID 35013556]; CUL3 (BioGRID) [PMID 35013556, 35563538]; CUL4A (BioGRID) [PMID 31178959]; CUL7 (BioGRID) [PMID 24711643]; CUX1 (BioGRID) [PMID 34079125]; CWC27 (BioGRID) [PMID 34079125]; CWF19L1 (BioGRID) [PMID 35013556]; CWF19L2 (BioGRID) [PMID 34079125]; CYLD (BioGRID) [PMID 27591049]; CYP4A11 (BIND) [PMID 15808511]; DACH1 (BioGRID) [PMID 34079125]; DAPK1 (BioGRID) [PMID 35013556]; DAXX (IntAct/BioGRID) [PMID 26496610]; DBN1 (BioGRID) [PMID 35013556]; DCPS (BioGRID) [PMID 29478914]; DDA1 (BioGRID) [PMID 37689310]; DDB2 (BioGRID) [PMID 23319653]; DDOST (BioGRID) [PMID 35013556]; DDRGK1 (BioGRID) [PMID 32807901]; DDX10 (BioGRID) [PMID 34079125]; DDX17 (HPRD) [PMID 15848144]; DDX18 (BioGRID) [PMID 34079125].
PARP1 interacts with DDX21 (BioGRID/HPRD) [PMID 17158748, 22939629]; DDX23 (HPRD) [PMID 15848144]; DDX27 (BioGRID) [PMID 34079125]; DDX31 (BioGRID) [PMID 34079125]; DDX39A (BioGRID) [PMID 24140708]; DDX41 (BioGRID) [PMID 34079125]; DDX49 (BioGRID) [PMID 34079125]; DDX5 (HPRD) [PMID 15848144]; DDX50 (BioGRID) [PMID 34079125]; DDX51 (BioGRID) [PMID 34079125]; DDX52 (BioGRID) [PMID 34079125]; DDX54 (BioGRID) [PMID 34079125]; DDX55 (BioGRID) [PMID 34079125]; DDX56 (BioGRID) [PMID 34079125]; DDX6 (BioGRID) [PMID 35013556]; DEK (HPRD) [PMID 17158748]; DERL1 (BioGRID) [PMID 28137758]; DGCR8 (BioGRID) [PMID 34188037]; DHCR7 (BioGRID) [PMID 34079125]; DHX16 (BioGRID) [PMID 34079125]; DHX33 (BioGRID) [PMID 34079125]; DHX37 (BioGRID) [PMID 35013556]; DHX9 (HPRD) [PMID 15848144]; DIDO1 (BioGRID) [PMID 34384442]; DKC1 (BioGRID) [PMID 34079125].
PARP1 interacts with DLAT (BioGRID) [PMID 35013556]; DLX5 (BioGRID) [PMID 35271311]; DMAP1 (IntAct) [PMID 24463511]; DNAJA2 (BioGRID) [PMID 35013556]; DNAJA3 (BioGRID) [PMID 35013556]; DNAJB6 (BioGRID) [PMID 35013556]; DNAJC8 (BioGRID) [PMID 34079125]; DNAJC9 (BioGRID) [PMID 33957083, 34079125]; DNALI1 (BIND) [PMID 15808511]; DNM1 (BioGRID) [PMID 35271311]; DNM1L (BioGRID) [PMID 35013556]; DNM2 (BioGRID) [PMID 35271311]; DNMT1 (IntAct/BioGRID) [PMID 23708667, 27728808, 34079125, 34854226]; DNMT3A (BioGRID) [PMID 34079125]; DNMT3B (IntAct) [PMID 27728808]; DNTTIP1 (BioGRID) [PMID 35271311]; DNTTIP2 (BioGRID) [PMID 34079125]; DOCK7 (BioGRID) [PMID 35013556]; DPF2 (BioGRID) [PMID 35271311]; DR1 (BioGRID) [PMID 35271311]; DSG1 (BioGRID) [PMID 35013556]; DTX2 (BioGRID) [PMID 32937373]; DTX3 (BioGRID) [PMID 33403043]; DTX3L (BioGRID) [PMID 23230272]; DUX4 (IntAct/BioGRID) [PMID 26816005].
PARP1 interacts with E2F1 (BIND/IntAct/DIP/BioGRID/HPRD) [PMID 11799066, 11799067, 14627987, 15706352, 15731768, 20133863]; E2F2 (BIND) [PMID 15706352, 15808511]; E2F3 (BIND/IntAct/BioGRID) [PMID 15706352, 22157815, 34079125]; E2F4 (BIND) [PMID 11799066, 11799067, 15525513, 15706352, 15782160, 15861133]; E4F1 (BioGRID) [PMID 33692124]; EBNA1BP2 (BIND/BioGRID) [PMID 15808511, 34079125]; ECD (BioGRID) [PMID 28561026]; ECHDC1 (BioGRID) [PMID 35013556]; ECHS1 (BioGRID) [PMID 35013556]; ECT2 (BioGRID) [PMID 35013556]; EEA1 (BioGRID) [PMID 35271311]; EFTUD2 (BioGRID/HPRD) [PMID 15848144, 28515276, 35013556]; EGFR (IntAct/BioGRID) [PMID 24780295, 28065597]; EGR2 (BIND) [PMID 11909874]; EGR3 (BIND) [PMID 11909874]; EHMT1 (BioGRID) [PMID 34079125]; EIF2B2 (BioGRID) [PMID 35013556]; EIF2S2 (BioGRID) [PMID 35013556]; EIF2S3 (BioGRID) [PMID 35013556]; EIF3C (BioGRID) [PMID 35013556]; EIF3E (BioGRID) [PMID 35013556]; EIF4G2 (BioGRID) [PMID 35013556]; EIF5A (BioGRID) [PMID 35013556]; EIF6 (BioGRID) [PMID 35013556]; ELAVL1 (BioGRID/HPRD) [PMID 15848144, 19322201].
PARP1 interacts with ELF2 (BioGRID) [PMID 34079125]; ELOA (BioGRID) [PMID 34079125]; EMC4 (BioGRID) [PMID 27342126]; EMG1 (BioGRID) [PMID 35013556]; EMX2 (BioGRID) [PMID 33961781]; ENDOG (BioGRID) [PMID 35013556]; EP300 (BioGRID) [PMID 12960163, 16204234, 18280497, 19622798, 24636898, 33742100]; EP400 (IntAct/BioGRID) [PMID 24145797, 24463511, 35271311]; EPC1 (IntAct) [PMID 24463511]; EPC2 (IntAct) [PMID 24463511]; EPN1 (BioGRID) [PMID 35271311]; EPN2 (BioGRID) [PMID 35271311]; ERCC4 (BioGRID) [PMID 34079125]; ERCC6 (BioGRID/HPRD) [PMID 16107709, 32355176]; ERG (IntAct/BioGRID) [PMID 21575865, 24591637]; ERH (BioGRID) [PMID 35013556]; ESF1 (BioGRID) [PMID 34079125]; ESR1 (IntAct/BioGRID) [PMID 16794079, 21182205]; ETS1 (IntAct/BioGRID) [PMID 21575865, 29912634]; ETV1 (IntAct) [PMID 21575865]; EWSR1 (BioGRID) [PMID 24999758, 35013556]; EXOSC1 (IntAct/BioGRID) [PMID 26496610]; EZH2 (BioGRID) [PMID 36517590]; FAAH (BIND) [PMID 15808511]; FADS1 (BioGRID) [PMID 35013556].
PARP1 interacts with FAF1 (BioGRID) [PMID 27662363, 28443643]; FAM169A (BioGRID) [PMID 34079125]; FAM50A (BioGRID) [PMID 34079125]; FAM98A (BioGRID) [PMID 35013556]; FANCD2 (BioGRID) [PMID 31180492]; FANCI (BioGRID) [PMID 34079125]; FASLG (BIND) [PMID 15808511]; FBL (HPRD) [PMID 15848144]; FBP1 (BioGRID) [PMID 32041737]; FBXL6 (BioGRID) [PMID 33568778]; FBXO42 (BioGRID) [PMID 36129980]; FEN1 (BioGRID) [PMID 35271311]; FERMT2 (BioGRID) [PMID 35013556]; FGF2 (BioGRID) [PMID 35013556]; FHL2 (BioGRID) [PMID 35013556]; FHOD1 (BioGRID) [PMID 35013556]; FIP1L1 (BioGRID) [PMID 35013556]; FLG2 (BioGRID) [PMID 35013556]; FLII (BioGRID) [PMID 35831314]; FLYWCH1 (BioGRID) [PMID 34079125]; FMNL1 (BioGRID) [PMID 23182705]; FMO1 (IntAct) [PMID 16490787]; FMR1 (IntAct) [PMID 32525608]; FN1 (BioGRID) [PMID 19738201]; FOXC1 (BioGRID) [PMID 34079125].
PARP1 interacts with FOXM1 (BIND) [PMID 15654331]; FOXO1 (BioGRID) [PMID 19281796]; FSCN1 (BioGRID) [PMID 35013556]; FTSJ3 (BioGRID) [PMID 34079125]; FUBP1 (BioGRID) [PMID 35013556]; FUS (IntAct/BioGRID) [PMID 27460707, 35013556]; FZR1 (BioGRID) [PMID 33306668]; GAK (BioGRID) [PMID 35271311]; GAPVD1 (BioGRID) [PMID 35013556]; GATAD2A (BioGRID) [PMID 35271311]; GATAD2B (BioGRID) [PMID 34079125]; GATB (BioGRID) [PMID 35013556]; GDI2 (BioGRID) [PMID 35013556]; GET3 (BioGRID) [PMID 35013556]; GJA1 (BioGRID) [PMID 35391932]; GLDC (BioGRID) [PMID 34244482]; GLO1 (BioGRID) [PMID 35271311]; GLUD1 (BioGRID) [PMID 35271311]; GLYR1 (BioGRID) [PMID 34079125]; GMPS (BioGRID) [PMID 35013556]; GNL2 (BioGRID) [PMID 34079125]; GNL3 (BioGRID) [PMID 34079125]; GOT2 (BioGRID) [PMID 35013556]; GPATCH4 (BioGRID) [PMID 34079125]; GPD2 (BioGRID) [PMID 35013556].
PARP1 interacts with GPKOW (BioGRID) [PMID 34079125]; GPX7 (BioGRID) [PMID 35013556]; GRB2 (BioGRID) [PMID 35271311]; GSK3A (BioGRID) [PMID 27684187]; GSK3B (BioGRID) [PMID 30711629, 35013556]; GSTM3 (BioGRID) [PMID 35013556]; GTF2E1 (BioGRID) [PMID 34079125]; GTF2F1 (BioGRID) [PMID 16204234, 34079125]; GTF3C1 (BioGRID) [PMID 34079125]; GTF3C2 (BioGRID) [PMID 34079125, 35013556]; GTF3C3 (BioGRID) [PMID 34079125, 35013556]; GTF3C5 (BioGRID) [PMID 34079125]; GTPBP4 (BioGRID) [PMID 34079125]; GUF1 (BioGRID) [PMID 35013556]; GZMB (HPRD) [PMID 9586635]; GZMM (BioGRID) [PMID 16818775]; H1-0 (BioGRID) [PMID 28190768, 35271311]; H1-1 (BioGRID/HPRD) [PMID 17158748, 17214964]; H1-10 (HPRD) [PMID 15848144]; H1-2 (BioGRID/HPRD) [PMID 15848144, 17158748, 18258596, 28190768]; H1-3 (BioGRID) [PMID 35271311]; H1-5 (BioGRID) [PMID 27067600, 28190768, 35013556]; H2AC1 (DIP) [PMID 23396353]; H2AC11 (IntAct/BioGRID) [PMID 24463511, 33961781]; H2AC13 (IntAct/BioGRID) [PMID 24463511, 33961781].
PARP1 interacts with H2AC14 (BioGRID) [PMID 35271311]; H2AC15 (IntAct/BioGRID) [PMID 24463511, 33961781]; H2AC16 (IntAct/BioGRID) [PMID 24463511, 33961781]; H2AC17 (IntAct/BioGRID) [PMID 24463511, 33961781]; H2AC18 (DIP/BioGRID/HPRD) [PMID 14759373, 19666485, 20525793]; H2AC19 (DIP/BioGRID/HPRD) [PMID 14759373, 19666485, 20525793]; H2AC20 (BIND) [PMID 15808511]; H2AC21 (BioGRID) [PMID 34079125, 35271311]; H2AC25 (BIND/DIP) [PMID 15808511, 19666485]; H2AC4 (BioGRID) [PMID 27248496, 33961781]; H2AC6 (BioGRID) [PMID 35271311]; H2AC8 (BioGRID) [PMID 27248496, 33961781]; H2AJ (BioGRID) [PMID 35271311]; H2AX (IntAct/DIP/BioGRID/HPRD) [PMID 16377563, 16522924, 17158748, 18406329, 19666485, 20000738 and 8 more]; H2AZ1 (IntAct/DIP/BioGRID/HPRD) [PMID 14759373, 19666485, 24463511, 28242625, 34079125, 35271311]; H2BC1 (IntAct/BioGRID) [PMID 20525793, 26186194, 28514442]; H2BC10 (IntAct/BioGRID/HPRD) [PMID 17158748, 24463511, 28190768, 34079125]; H2BC12 (DIP) [PMID 19666485]; H2BC13 (DIP) [PMID 23396353]; H2BC17 (BioGRID) [PMID 34079125]; H2BC21 (BioGRID) [PMID 35271311]; H2BC26 (BioGRID) [PMID 35271311]; H2BC3 (DIP/BioGRID) [PMID 19666485, 27248496]; H2BC4 (IntAct/BioGRID/HPRD) [PMID 17158748, 24463511, 28190768, 34079125]; H2BC5 (BioGRID) [PMID 35271311].
PARP1 interacts with H2BC6 (IntAct/BioGRID/HPRD) [PMID 17158748, 24463511, 28190768, 34079125]; H2BC7 (IntAct/BioGRID/HPRD) [PMID 17158748, 24463511, 28190768, 34079125]; H2BC8 (IntAct/BioGRID/HPRD) [PMID 17158748, 24463511, 28190768, 34079125]; H2BC9 (IntAct/BioGRID) [PMID 30021884]; H3-3A (DIP/BioGRID/HPRD) [PMID 17158748, 17403666, 19666485, 20504901, 20525793, 28190768 and 1 more]; H3-3B (DIP/BioGRID/HPRD) [PMID 17158748, 17403666, 19666485, 20504901, 20525793, 28190768 and 1 more]; H3-4 (BioGRID) [PMID 28190768]; H3C1 (IntAct/DIP/BioGRID) [PMID 20080577, 20504901, 24463511, 28190768, 29568061, 32937373 and 3 more]; H3C10 (IntAct/DIP/BioGRID) [PMID 20080577, 20504901, 24463511, 28190768, 29568061, 32937373 and 3 more]; H3C11 (IntAct/DIP/BioGRID) [PMID 20080577, 20504901, 24463511, 28190768, 29568061, 32937373 and 3 more]; H3C12 (IntAct/DIP/BioGRID) [PMID 20080577, 20504901, 24463511, 28190768, 29568061, 32937373 and 3 more]; H3C13 (BioGRID) [PMID 35271311]; H3C14 (BioGRID) [PMID 35271311]; H3C15 (BioGRID) [PMID 35271311]; H3C2 (IntAct/DIP/BioGRID) [PMID 20080577, 20504901, 24463511, 28190768, 29568061, 32937373 and 3 more]; H3C3 (IntAct/DIP/BioGRID) [PMID 20080577, 20504901, 24463511, 28190768, 29568061, 32937373 and 3 more]; H3C4 (IntAct/DIP/BioGRID) [PMID 20080577, 20504901, 24463511, 28190768, 29568061, 32937373 and 3 more]; H3C6 (IntAct/DIP/BioGRID) [PMID 20080577, 20504901, 24463511, 28190768, 29568061, 32937373 and 3 more]; H3C7 (IntAct/DIP/BioGRID) [PMID 20080577, 20504901, 24463511, 28190768, 29568061, 32937373 and 3 more]; H3C8 (IntAct/DIP/BioGRID) [PMID 20080577, 20504901, 24463511, 28190768, 29568061, 32937373 and 3 more]; H4C1 (IntAct/BioGRID) [PMID 19470756, 20525793, 24463511, 27248496, 30804502, 33961781 and 2 more]; H4C11 (IntAct/BioGRID) [PMID 19470756, 20525793, 24463511, 27248496, 30804502, 33961781 and 2 more]; H4C12 (IntAct/BioGRID) [PMID 19470756, 20525793, 24463511, 27248496, 30804502, 33961781 and 2 more]; H4C13 (IntAct/BioGRID) [PMID 19470756, 20525793, 24463511, 27248496, 30804502, 33961781 and 2 more]; H4C14 (IntAct/BioGRID) [PMID 19470756, 20525793, 24463511, 27248496, 30804502, 33961781 and 2 more].
PARP1 interacts with H4C15 (IntAct/BioGRID) [PMID 19470756, 20525793, 24463511, 27248496, 30804502, 33961781 and 2 more]; H4C16 (IntAct/BioGRID) [PMID 19470756, 20525793, 24463511, 27248496, 30804502, 33961781 and 2 more]; H4C2 (IntAct/BioGRID) [PMID 19470756, 20525793, 24463511, 27248496, 30804502, 33961781 and 2 more]; H4C3 (IntAct/BioGRID) [PMID 19470756, 20525793, 24463511, 27248496, 30804502, 33961781 and 2 more]; H4C4 (IntAct/BioGRID) [PMID 19470756, 20525793, 24463511, 27248496, 30804502, 33961781 and 2 more]; H4C5 (IntAct/BioGRID) [PMID 19470756, 20525793, 24463511, 27248496, 30804502, 33961781 and 2 more]; H4C6 (IntAct/BioGRID) [PMID 19470756, 20525793, 24463511, 27248496, 30804502, 33961781 and 2 more]; H4C8 (IntAct/BioGRID) [PMID 19470756, 20525793, 24463511, 27248496, 30804502, 33961781 and 2 more]; H4C9 (IntAct/BioGRID) [PMID 19470756, 20525793, 24463511, 27248496, 30804502, 33961781 and 2 more]; HACD3 (BioGRID) [PMID 31536960]; HAPSTR1 (BioGRID) [PMID 35776542]; HAT1 (DIP/BioGRID) [PMID 20080577, 35013556]; HDAC1 (BioGRID/HPRD) [PMID 16204234, 17158748, 19470756, 20596014, 34079125]; HDAC2 (BioGRID) [PMID 16204234, 20596014, 34079125]; HDAC3 (BioGRID) [PMID 16204234]; HDAC4 (BioGRID) [PMID 27684187]; HDAC5 (BioGRID) [PMID 21081666]; HDAC6 (BioGRID) [PMID 35676659]; HDAC7 (BioGRID) [PMID 35013556]; HDAC9 (BioGRID) [PMID 20596014]; HDGF (IntAct/BioGRID) [PMID 21907836, 34079125]; HDGFL2 (BioGRID) [PMID 34079125]; HDGFL3 (BioGRID) [PMID 35013556]; HDLBP (BioGRID) [PMID 36244648]; HEATR1 (BioGRID) [PMID 34079125].
PARP1 interacts with HECTD1 (BioGRID) [PMID 35013556]; HECTD3 (BioGRID) [PMID 36088509]; HELLS (BioGRID) [PMID 31417184, 34079125, 35013556]; HES1 (BioGRID) [PMID 21224467]; HEXIM1 (BioGRID) [PMID 29845934]; HIF1A (BioGRID) [PMID 18314489]; HINT1 (BioGRID) [PMID 35013556]; HIP1 (BioGRID) [PMID 35271311]; HIPK2 (BioGRID) [PMID 27787517]; HIVEP1 (IntAct/BioGRID) [PMID 30021884]; HK2 (BioGRID) [PMID 35013556]; HLTF (BioGRID) [PMID 35271311]; HMG20A (BioGRID) [PMID 35271311]; HMGA1 (BioGRID) [PMID 16204234, 28190768, 35271311]; HMGA2 (BioGRID) [PMID 33961781, 35831314, 36835656]; HMGB1 (IntAct/BioGRID) [PMID 28190768, 29721183, 34079125, 35013556]; HMGB2 (BioGRID) [PMID 35271311]; HMGB3 (BioGRID) [PMID 34079125]; HMGN1 (BioGRID) [PMID 28190768]; HMGN2 (BioGRID) [PMID 28190768]; HMGN4 (BioGRID) [PMID 28190768, 35013556]; HMGN5 (BioGRID) [PMID 35271311]; HNF1B (BioGRID) [PMID 27684187]; HNRNPA1 (HPRD) [PMID 15848144]; HNRNPA2B1 (HPRD) [PMID 15848144].
PARP1 interacts with HNRNPA3 (HPRD) [PMID 15848144]; HNRNPAB (BioGRID) [PMID 35013556]; HNRNPC (HPRD) [PMID 15848144]; HNRNPD (BioGRID) [PMID 26318153, 35013556, 35271311]; HNRNPH1 (BioGRID) [PMID 24140708]; HNRNPH3 (BioGRID) [PMID 35013556]; HNRNPK (HPRD) [PMID 15848144]; HNRNPL (BioGRID/HPRD) [PMID 15848144, 35013556]; HNRNPR (BioGRID/HPRD) [PMID 15848144, 35013556]; HNRNPU (HPRD) [PMID 15848144]; HNRNPUL1 (BioGRID) [PMID 35013556]; HOXA11 (BioGRID) [PMID 35271311]; HOXA13 (BioGRID) [PMID 35271311]; HOXA2 (IntAct) [PMID 35016035]; HOXB7 (BioGRID/HPRD) [PMID 17308091]; HOXB9 (BioGRID) [PMID 35271311]; HP1BP3 (BioGRID) [PMID 35271311]; HPF1 (BioGRID) [PMID 27067600, 28190768]; HRNR (BioGRID) [PMID 35013556]; HSD17B7 (BIND) [PMID 15808511]; HSF1 (BioGRID) [PMID 36339263]; HSPA1A (BioGRID) [PMID 27787517, 32687490]; HSPA1B (BioGRID) [PMID 27787517, 32687490]; HSPA2 (BioGRID) [PMID 19607827]; HSPA4 (BioGRID) [PMID 35831314].
PARP1 interacts with HSPA5 (BioGRID) [PMID 35831314]; HSPA6 (HPRD) [PMID 17158748]; HSPA7 (BioGRID) [PMID 27787517, 32687490]; HSPA8 (BioGRID) [PMID 32687490]; HUWE1 (BioGRID) [PMID 25147182, 35013556]; HYOU1 (BioGRID) [PMID 35013556]; IFI16 (BioGRID) [PMID 31665637]; IFI44L (HPRD) [PMID 15848144]; IFRD1 (BioGRID) [PMID 35013556]; IGF2BP1 (BioGRID) [PMID 35013556]; IGHV3OR16-8 (BioGRID) [PMID 35013556]; IKBKB (IntAct) [PMID 14743216]; IKBKE (IntAct) [PMID 17353931]; IKBKG (IntAct/BioGRID) [PMID 14743216, 25735744]; IKZF1 (BioGRID) [PMID 35583604]; IKZF3 (BioGRID) [PMID 35583604]; IL24 (IntAct/BioGRID) [PMID 25640309]; ILF2 (BioGRID) [PMID 35013556]; ILF3 (BioGRID) [PMID 31536960]; ILKAP (BioGRID) [PMID 34079125]; IMMT (BioGRID) [PMID 19762472]; IMPDH1 (BioGRID) [PMID 35271311]; IMPDH2 (BioGRID) [PMID 35271311]; INCENP (BioGRID) [PMID 34079125]; INO80 (IntAct) [PMID 24145797].
PARP1 interacts with INTS1 (BioGRID) [PMID 34079125, 35013556]; INTS11 (BioGRID) [PMID 35013556]; IPO4 (BioGRID) [PMID 34079125, 35013556]; IPO5 (BioGRID) [PMID 34079125]; IPO9 (IntAct) [PMID 24463511]; IQGAP2 (BioGRID) [PMID 35013556]; IQGAP3 (BioGRID) [PMID 35013556]; IRF2 (IntAct/BioGRID) [PMID 30833792]; IRF2BP2 (BioGRID) [PMID 35013556]; ISG15 (BioGRID) [PMID 33024031]; ITFG1 (BioGRID) [PMID 25437307]; ITGA4 (BioGRID) [PMID 22623428]; ITGB3BP (BIND) [PMID 15808511]; ITPRID2 (BioGRID) [PMID 35013556]; IVNS1ABP (BioGRID) [PMID 23825951, 35271311]; JARID2 (BIND) [PMID 15542826]; JUN (BIND/IntAct/BioGRID) [PMID 15546613, 15808511, 24636898, 25609649, 35271311]; JUP (BioGRID) [PMID 35013556, 35831314]; KANK2 (BioGRID) [PMID 35013556]; KAT2B (BioGRID/HPRD) [PMID 19303849, 19470756]; KAT6A (BioGRID) [PMID 36180891]; KAT7 (BioGRID) [PMID 34079125, 35271311]; KATNIP (IntAct) [PMID 26714646]; KCMF1 (BioGRID) [PMID 35013556]; KCNAB2 (BIND) [PMID 15808511].
PARP1 interacts with KCTD12 (BioGRID) [PMID 28869606]; KDELR1 (BioGRID) [PMID 34079125]; KDM2A (BioGRID) [PMID 34079125]; KDM2B (BioGRID) [PMID 34079125]; KDM5A (BIND) [PMID 15949438]; KHDRBS1 (BioGRID) [PMID 35013556]; KIAA1549 (BioGRID) [PMID 27684187]; KIDINS220 (BioGRID) [PMID 35013556]; KIF18B (BioGRID) [PMID 34079125, 35013556]; KIF20A (BioGRID) [PMID 35013556]; KIF22 (BioGRID) [PMID 34079125, 35271311]; KIF23 (BioGRID) [PMID 34079125]; KIF2A (BioGRID) [PMID 35013556]; KIF4A (BioGRID) [PMID 34079125]; KIFBP (BioGRID) [PMID 34079125]; KIFC1 (BioGRID) [PMID 34079125, 35013556]; KIN (BioGRID) [PMID 24140279]; KLF5 (BioGRID) [PMID 17283079]; KLF8 (BioGRID) [PMID 21518760]; KNOP1 (BioGRID) [PMID 34079125]; KPNA1 (BioGRID/HPRD) [PMID 14759373, 35831314]; KPNA2 (IntAct) [PMID 25702638]; KPNA3 (BioGRID/HPRD) [PMID 14759373, 34079125, 35271311, 35831314]; KPNA5 (BioGRID) [PMID 34079125]; KRI1 (BioGRID) [PMID 34079125].
PARP1 interacts with KRT80 (BioGRID) [PMID 35013556]; L1TD1 (IntAct) [PMID 25702638]; LARP4B (BioGRID) [PMID 35013556]; LARP7 (BioGRID) [PMID 29845934]; LAS1L (BioGRID) [PMID 34079125, 35013556]; LBR (BioGRID) [PMID 35271311]; LEMD3 (BioGRID) [PMID 34079125]; LEO1 (BioGRID) [PMID 34079125]; LGALS3 (BioGRID) [PMID 24755837]; LGALS8 (BIND) [PMID 15808511]; LGALS9 (BioGRID) [PMID 31995728]; LHX4 (BIND) [PMID 15808511]; LIG1 (BioGRID) [PMID 35831314]; LIG3 (IntAct/BioGRID/HPRD) [PMID 12897160, 24778456, 34079125, 35013556, 35271311]; LILRA3 (HPRD) [PMID 17158748]; LIN28A (IntAct) [PMID 25702638]; LINC00624 (BioGRID) [PMID 32869873]; LMNA (IntAct/BioGRID/HPRD) [PMID 14759373, 22412018, 25948554, 29568061, 30419336, 35831314]; LMNB1 (BioGRID) [PMID 35013556]; LMO7 (BioGRID) [PMID 35013556]; LMTK2 (IntAct/BioGRID) [PMID 35384245]; LOXL2 (IntAct/BioGRID) [PMID 31409639, 31911079]; LPCAT3 (BioGRID) [PMID 35013556]; LRIF1 (BioGRID) [PMID 34079125]; LRRC31 (IntAct/BioGRID) [PMID 30021884].
PARP1 interacts with LRRK2 (IntAct) [PMID 31046837]; LTK (IntAct/BioGRID) [PMID 35384245]; LYAR (BioGRID) [PMID 34079125]; LZTR1 (IntAct/BioGRID) [PMID 20211142]; MACROD1 (IntAct/BioGRID) [PMID 25735744, 28514442, 33961781]; MACROH2A1 (IntAct/BioGRID/HPRD) [PMID 17158748, 17322296, 23473667, 25306110, 25417162, 28242625 and 2 more]; MACROH2A2 (BioGRID) [PMID 35271311]; MAFF (BioGRID) [PMID 24140708]; MAFG (BioGRID) [PMID 24140708]; MAFK (BioGRID) [PMID 24140708]; MAGED1 (BioGRID) [PMID 35013556]; MAGI1 (BioGRID) [PMID 35066290]; MALAT1 (BioGRID) [PMID 33030583]; MAN1A2 (BIND) [PMID 15808511]; MAP1LC3A (BioGRID) [PMID 28796254]; MAP1LC3B (BioGRID) [PMID 33545068]; MAP4K4 (BioGRID) [PMID 35271311]; MAPK1 (IntAct/DIP) [PMID 16627622]; MAPK13 (IntAct) [PMID 19135240]; MAPK3 (IntAct/DIP) [PMID 16627622]; MAPT (IntAct) [PMID 35063084]; MARK2 (BioGRID) [PMID 35013556]; MARK3 (BioGRID) [PMID 35013556]; MAST3 (IntAct/BioGRID) [PMID 25852190]; MASTL (BioGRID) [PMID 35013556].
PARP1 interacts with MAT2A (BioGRID) [PMID 35013556]; MAX (BioGRID) [PMID 35831314]; MBD1 (BIND/BioGRID) [PMID 14633992, 35271311]; MBD3 (BioGRID) [PMID 35271311]; MBD5 (BioGRID) [PMID 36180891]; MBD6 (BioGRID) [PMID 36180891]; MCL1 (BIND) [PMID 15808511]; MCM2 (BioGRID) [PMID 35271311]; MCM3 (BioGRID) [PMID 35271311]; MCM4 (BioGRID) [PMID 34079125, 35271311]; MCM5 (BioGRID) [PMID 35271311]; MCM6 (BioGRID) [PMID 35271311]; MCM7 (BioGRID) [PMID 35271311]; MDH2 (BioGRID) [PMID 35013556]; MDM2 (BioGRID) [PMID 35649362]; MDN1 (BioGRID) [PMID 35013556]; MEAF6 (BioGRID) [PMID 35271311]; MECOM (BioGRID) [PMID 23858473, 35013556]; MECP2 (BIND/BioGRID) [PMID 14633992, 35271311]; MED1 (BioGRID) [PMID 16204234]; MED14 (BioGRID) [PMID 16204234]; MED17 (BioGRID) [PMID 16204234]; MED19 (BioGRID) [PMID 35013556]; MED23 (BioGRID) [PMID 16204234, 35831314]; MED24 (BioGRID) [PMID 16204234].
PARP1 interacts with MED6 (BIND/BioGRID/HPRD) [PMID 15808511, 16204234]; MED7 (BioGRID) [PMID 16204234]; MEPCE (BioGRID) [PMID 17643375]; MERTK (IntAct/BioGRID) [PMID 35384245]; METTL14 (IntAct/BioGRID) [PMID 29507755]; METTL22 (BioGRID) [PMID 24140279]; MEX3C (IntAct) [PMID 22863774]; MFAP1 (BioGRID) [PMID 34079125]; MGA (BioGRID) [PMID 34079125]; MICALL1 (BioGRID) [PMID 35013556]; MICOS13 (BioGRID) [PMID 35013556]; MKI67 (BioGRID/HPRD) [PMID 15848144, 35013556]; MKRN2 (BioGRID) [PMID 35013556, 35831314]; MLF2 (BioGRID) [PMID 35013556]; MLLT1 (BioGRID) [PMID 34079125]; MLLT6 (BioGRID) [PMID 34079125]; MOB3C (BioGRID) [PMID 37536630]; MORC1 (BioGRID) [PMID 31616951]; MORC2 (IntAct/BioGRID) [PMID 30021884, 31616951, 34079125]; MORC3 (BioGRID) [PMID 34079125]; MOSPD2 (IntAct) [PMID 29858488]; MOV10 (BioGRID) [PMID 22658674, 35013556]; MPHOSPH10 (BioGRID) [PMID 34079125]; MPND (BioGRID) [PMID 34079125]; MPST (BioGRID) [PMID 35013556].
PARP1 interacts with MRE11 (IntAct/BioGRID) [PMID 19629035, 35831314]; MRPL22 (BioGRID) [PMID 35013556]; MRPL28 (BioGRID) [PMID 35013556]; MRPL44 (BioGRID) [PMID 35013556]; MSANTD2 (BioGRID) [PMID 34079125]; MSH2 (BioGRID) [PMID 34079125, 35271311]; MSH3 (BioGRID) [PMID 34079125]; MSH6 (BioGRID) [PMID 35271311]; MSL1 (BioGRID) [PMID 35271311]; MST1R (IntAct/BioGRID) [PMID 35384245]; MSTO1 (BioGRID) [PMID 35013556]; MSX2 (BioGRID) [PMID 35356984]; MTA1 (BioGRID) [PMID 35271311]; MTA2 (BioGRID) [PMID 34079125, 35013556, 35271311, 35831314]; MTA3 (IntAct/BioGRID) [PMID 25640309, 35013556]; MTF1 (BioGRID) [PMID 28416769]; MTF2 (BioGRID) [PMID 34079125]; MTIF2 (BioGRID) [PMID 35013556]; MTOR (BioGRID) [PMID 35013556]; MTREX (BioGRID) [PMID 35013556]; MYB (BioGRID) [PMID 18945670]; MYBL2 (BioGRID/HPRD) [PMID 10744766]; MYC (IntAct/BioGRID) [PMID 29467282, 34591642, 35013218, 36424410]; MYCN (BioGRID) [PMID 35013218]; MYH10 (BioGRID) [PMID 35831314].